functional abnormality of the gastrointestinal tract
Homo sapiens, Harmonizome dataset GWASdb SNP-Phenotype Associations

Abnormal functionality of the gastrointestinal tract. (Human Phenotype Ontology, HP_0012719)

Link: http://jjwanglab.org/gwasdb/gwasdb2/gwasdb2/go_trait/HP:0012719
Set type: phenotype
Association: gene-phenotype associations by manual GWAS curation
Measurement: genetic association by data aggregation from genome-wide association and other genetic association studies

Genes (397):
IL23R NOD2 CARD9 IL33R CARINH MST1 CCHCR1 ATG16L1 FCGR2A TNFSF15 PUS10 INAVA IL18RAP ACKR1 ZMIZ1 PTPN2 HBB ZGPAT UBE2L3 SLC9A4 ZNF300 STAT3 IL18R1 SMAD3 BCO2
GPR65 GPR35 SNX20 IL18 TEX12 DENND1B IL38 TTL THADA APEH NKX2-3 PARK7 ERAP2 CDKAL1 SLC9A2 SBNO2 OTUD3 IL27 LACC1 BSN LSP1 DAP IL1R1 ABO RTEL1
BACH2 IL2RA TLR1 CDC37 CCNY BTNL2 IL36R SRD5A2 NR5A2 SEMA6A MAML2 GNA12 KSR1 SP140 DPY30 PLCL1 OR51F1 IFNGR2 SPAST RORC TUBD1 CRP ADCY3 TSPAN14 FUT2
FAM114A1 NLRC4 SLC30A6 FEN1 FLJ31356 AMT TLR10 GPR183 HORMAD2 NDFIP1 LOC285626 OR10J1 OR51B5 CR1 CADM3 TRAF3IP2-AS1 NPAS3 SCAMP3 BLTP1 TLR6 INTS11 CD6 ZNF831 TYK2 CEP43
IL10 CT83 GSDMB BANK1 ATG16L2 FCER1A ANKRD55 NFKB1 PNKD RNASET2 TMEM258 CLN3 STAT4 CACNA2D1 GCKR SPON1 RIT1 MAP3K8 CRTC3 ATP2B4 PPP5C RSPO3 TM9SF4 TNFSF8 C10orf55
LPXN KIF21B DNMT3A DNMT3B ITLN1 PRKCB ATXN2L PTGIR WWOX TAP1 JAZF1 CPEB4 ZNF365 PER3 SLC22A23 IPMK ELF1 HDAC7 TEX9 MLN DUSP16 SFMBT1 NKD1 SLAIN2 RGS14
SLC26A9 DSCAM ZFP90 SKAP2 TCF4 CAVIN1 CYLD DAG1 IL7R IL17REL JAK2 CCR2 TCTA SURF4 NRAD1 OSBPL3 C1orf141 SLC22A4 HLA-DQB1 NOTCH1 CYP4F8 LYRM4 RHOA FCHSD2 NICN1
APBB1IP CDH13 IL26 BCAS3 FRMD6 CD244 COMMD10 PSORS1C3 POMGNT2 ADAD1 GRK5 DRGX SHROOM3 ZNF804A TSBP1 USP4 PAK6 SLC35D1 FAM135B HDAC9 AHCYL2 STAT6 LOC285484 CIITA NELL1
ITGA9 BSN-DT HLA-DOB DNAI4 CDC42SE2 WDR27 CAMK2G LDLRAD3 IL3 MYH16 CARD8 SATB2 RAPGEF5 ERICH5 TAB1 DDC TMEM47 MIER1 RAPGEF6 IQCB1 ACSL6 NR1I2 SNTB1 LAMB1 DSG1
ZDHHC23 OR51E2 ZBTB16 F11 CAPZB CCDC169 GPSM3 LOC728637 RUNX3 HCN1 MAST2 CIBAR2 ANKRD44 ZNF664-FAM101A DIS3L2 SLC24A3 TRAIP MTHFD1L PLXNA4 CCDC38 FOS CNNM1 CAMKV PLEKHA6 PRKN
RALGDS IP6K1 FAM53B AKAP13 SUGT1P3 NCF4 PRIM2 FNIP1 TTC6 ZFPM2 CACNA1C NEDD4L BATF IL1R2 BRD2 MUC21 PLCG2 CIAPIN1 MST1R PRPF18 RADIL STON2 FREM2 MON1A ZNF532
COL11A2 MEIS1 MTMR10 HNMT FDPS ESRRG POLR2C ROR1 RHOU NOTCH4 ASH1L STAC TSHZ2 DZIP1 EPHB2 SLC39A11 HNRNPUL1 COL23A1 TET2 CHSY3 KAZN SORCS2 TNXB SEMA3F ATRNL1
CCDC91 SCN3A OR13D1 HLA-DPB2 CLSTN2 DNAJC13 CHST11 GABRG3 VAMP3 MACROD2 LRRTM4 LOC648987 ST6GALNAC3 ZNF329 RYR2 HIVEP3 OPCML LOC400927 LINC01587 RNF5 FBXL13 AGPAT1 HPSE2 TBC1D9 MPP2
DCLK1 SORCS1 BCL9 POU5F1 LDLRAD4 MGAT5B DEPTOR TBC1D1 TCF19 AGER TAGAP ANKS1A GPC6 MB21D2 KAT6B TAP2 ARHGAP19 GNG2 CLUL1 VSTM4 CHD9 RAB6B SLCO1B3 TEX41 ZNF311
NAALADL2 CSMD1 CD36 BRINP3 SULF2 MTMR3 QPCT CFB GDPD4 CCDC85A HLA-DRA CSF2RB FHIT MARCHF11 SRPK1 DPYSL2 COL19A1 SLC14A2 HLA-DQA2 MIPEP FERMT1 PDE8A TEK HLA-C PLPPR5
SPOCK1 NOS2 NPSR1 DNAH11 COL25A1 CNTNAP5 GRM5 SCUBE3 ITGB6 MINDY3 AGBL4 GRIN3A RAB12 PPP2R2B HLA-DQB2 MYO5B WDR46 IMMP2L SLC1A2 SIDT1 DIP2B SGCZ
